Compound: ALLICIN
Species: Homo sapiens
Database: Probes & Drugs

Targets (9):
- CTSB (cathepsin B): biochemical pActivity 5.07
- CTSL (cathepsin L): biochemical pActivity 5.03
- MDM4 (MDM4 regulator of p53): biochemical pActivity 7.96
- RHODESAIN: biochemical pActivity 5.28
- SLC25A21 (solute carrier family 25 member 21): biochemical pActivity 7.96
- TERT (telomerase reverse transcriptase): cellular pActivity 6.3
- TP53 (tumor protein p53): biochemical pActivity 7.96
- TRPA1 (transient receptor potential cation channel subfamily A member 1): agonist; biochemical pActivity 5.1
- TRPV1 (transient receptor potential cation channel subfamily V member 1): blocker, agonist; biochemical pActivity 4.29
